actin filament binding
Rattus norvegicus, Gene Ontology annotations

Binding to an actin filament, also known as F-actin, a helical filamentous polymer of globular G-actin subunits.

Identifier: GO:0051015
Synonyms: F-actin binding
Parent terms: is a actin binding; is a protein-containing complex binding
Aspect: molecular function
Evidence codes: IBA biological aspect of ancestor; IDA direct assay; IEA electronic annotation; IMP mutant phenotype; ISO sequence orthology; ISS sequence or structural similarity; TAS traceable author statement

Genes annotated directly (51):
- Vps16 (VPS16 core subunit of CORVET and HOPS complexes): enables, IDA PMID:14668490
- Slc6a4 (solute carrier family 6 member 4): enables, IDA PMID:15627510
- Tpm2 (tropomyosin 2): enables, IDA PMID:22812662; IDA PMID:7568216; IBA; IEA
- Gas2l2 (growth arrest-specific 2 like 2): enables, ISS; IBA; ISO
- Cfl1 (cofilin 1): enables, IDA PMID:24740405; ISS; IBA; IEA; 1 more
- Arpc1b (actin related protein 2/3 complex, subunit 1B): contributes to, IEA; ISO
- Dbnl (drebrin-like): enables, ISS; IBA; IEA; ISO
- Eef2 (eukaryotic translation elongation factor 2): enables, IDA PMID:7988728
- Arpc5 (actin related protein 2/3 complex, subunit 5): contributes to, ISO
- Trpv4 (transient receptor potential cation channel, subfamily V, member 4): enables, IDA PMID:20657843
- Fscn3 (fascin actin-bundling protein 3): enables, TAS PMID:11925108; IEA; IBA
- Capzb (capping actin protein of muscle Z-line subunit beta): contributes to, ISO | enables, IBA
- Sipa1l1 (signal-induced proliferation-associated 1 like 1): enables, IDA PMID:11502259
- Capza1 (capping actin protein of muscle Z-line subunit alpha 1): contributes to, ISO | enables, IBA
- Espn (espin): enables, IDA PMID:8799813; IBA
- Bloc1s6 (biogenesis of lysosomal organelles complex 1 subunit 6): enables, ISS; IEA
- Anxa2 (annexin A2): enables, TAS PMID:14734570
- Tpm1 (tropomyosin 1): enables, IMP PMID:11329279; IDA PMID:22812662; IDA PMID:7568216; IBA; 2 more
- Tagln (transgelin): enables, TAS PMID:7954852
- Utrn (utrophin): enables, IDA PMID:12742015
- Arpc2 (actin related protein 2/3 complex, subunit 2): contributes to, ISO | enables, IBA
- Micall2 (MICAL-like 2): enables, ISS; IBA; ISO
- Myo10 (myosin X): enables, ISS; IBA
- Myh10 (myosin heavy chain 10): contributes to, ISO | enables, IEA; IBA; ISO
- Aif1 (allograft inflammatory factor 1): enables, ISS; IBA; ISO
- Avil (advillin): enables, IEA; ISS; IBA; ISO
- Klhl17 (kelch-like family member 17): enables, IDA PMID:12063253
- Cacnb2 (calcium voltage-gated channel auxiliary subunit beta 2): enables, IDA PMID:25533460; IEA; ISO
- Tpm4 (tropomyosin 4): enables, IDA PMID:7568216; IBA; ISO
- Wdr1 (WD repeat domain 1): enables, IDA PMID:20631256; ISS; IBA
- Pick1 (protein interacting with PRKCA 1): enables, IDA PMID:18297063
- Myo1c (myosin 1C): enables, IDA PMID:15647165
- Dstn (destrin, actin depolymerizing factor): enables, ISS; IBA; IEA; ISO
- Arpc3 (actin related protein 2/3 complex, subunit 3): contributes to, IEA; ISO
- Fgd4 (FYVE, RhoGEF and PH domain containing 4): enables, IMP PMID:9668039
- Cttn (cortactin): enables, IDA PMID:9813110; IBA
- Shtn1 (shootin 1): enables, IDA PMID:23453953
- Nexn (nexilin (F actin binding protein)): enables, IDA PMID:9832551; ISO
- Myh14 (myosin heavy chain 14): contributes to, IEA; ISO | enables, IEA; ISO
- Myo1b (myosin Ib): enables, IDA PMID:15647165; IEA; ISO
- Ppp1r9b (protein phosphatase 1, regulatory subunit 9B): enables, IDA PMID:12417592; IBA
- Sptbn1 (spectrin, beta, non-erythrocytic 1): enables, IBA; IEA
- Actr3 (actin related protein 3): contributes to, IBA; ISO
- Dbn1 (drebrin 1): enables, IDA PMID:17543276; IBA
- Myo1d (myosin ID): enables, IDA PMID:12719468; IDA PMID:20089841; IDA PMID:8034741
- Adss1 (adenylosuccinate synthase 1): enables, IDA PMID:648524
- Myh9 (myosin, heavy chain 9): contributes to, ISO | enables, IEA; ISS; IBA; ISO
- Arpc4 (actin related protein 2/3 complex, subunit 4): contributes to, ISO
- Actr2 (actin related protein 2): contributes to, IBA; ISO
- Myo9b (myosin IXb): enables, IDA PMID:16179355; IMP PMID:16179355; IDA PMID:7882973; IBA
- Ppp1r9a (protein phosphatase 1, regulatory subunit 9A): enables, IDA PMID:9362513; IBA

Genes annotated directly: enables, IBA; ISO (14):
Xirp1, Actn1, Aif1l, Marcks, Add2, Iqgap2, Actn4, Tpm3, Xirp2, Add1, Myo18a, Lasp1, Coro1b, Lima1

Genes annotated directly: enables, IEA; IBA (15):
- Scin (scinderin)
- Capg (capping actin protein, gelsolin like)
- Vill (villin-like)
- Myh4 (myosin heavy chain 4)
- Myh15 (myosin, heavy chain 15)
- Vinac1 (vinculin/alpha-catenin family member 1)
- Myh7b (myosin heavy chain 7B)
- Ctnna3 (catenin alpha 3)
- Pls3 (plastin 3)
- Fscn2 (fascin actin-bundling protein 2, retinal)
- Flii (FLII, actin remodeling protein)
- Gsn (gelsolin)
- Myh7 (myosin heavy chain 7)
- Myh6 (myosin heavy chain 6)
- Nrap (nebulin-related anchoring protein)

Genes annotated directly: enables, IBA (38):
4933400A11Rik, Ablim1, Ablim2, Add3, Capza2, Capza3, Clmn, Cnn1, Cnn3, Coro2a, Coro2b, Coro6, Coro7, Cotl1, Dstl1, Ehbp1, Ehbp1l1, Fhod1, Fhod3, Fmnl3, Gas2l3, Hcls1, Iqgap3, Limd2, Marcksl1,
Micall1, Mprip, Myo16, Myo18b, Myo9a, Samd14, Spta1, Sptan1, Sptbn2, Sptbn4, Tagln2, Tagln3, Twf1

Genes annotated directly: enables, IBA; IEA; ISO (13):
- Espnl (espin-like)
- Cfl2 (cofilin 2)
- Tmem201 (transmembrane protein 201)
- Sptbn5 (spectrin, beta, non-erythrocytic 5)
- Abitram (actin binding transcription modulator)
- Tulp1 (TUB like protein 1)
- Hip1r (huntingtin interacting protein 1 related)
- Rcsd1 (RCSD domain containing 1)
- Itprid2 (ITPR interacting domain containing 2)
- Pof1b (POF1B, actin binding protein)
- Actn3 (actinin alpha 3)
- Sptb (spectrin, beta, erythrocytic)
- Coro1a (coronin 1A)

Genes annotated directly: enables, ISO (25):
- Afdn (afadin, adherens junction formation factor)
- Antxr1 (ANTXR cell adhesion molecule 1)
- Anxa8 (annexin A8)
- Arhgap27 (Rho GTPase activating protein 27)
- Cd2ap (CD2-associated protein)
- Cdk5r1 (cyclin-dependent kinase 5 regulatory subunit 1)
- Clasp2 (cytoplasmic linker associated protein 2)
- Egfr (epidermal growth factor receptor)
- Fermt2 (FERM domain containing kindlin 2)
- Gas7 (growth arrest specific 7)
- Gjb6 (gap junction protein, beta 6)
- Hip1 (huntingtin interacting protein 1)
- Kptn (kaptin (actin binding protein))
- Map1s (microtubule-associated protein 1S)
- Mtss1 (MTSS I-BAR domain containing 1)
- Myl4 (myosin, light chain 4)
- Myo1a (myosin IA)
- Myo3a (myosin IIIA)
- Myo7a (myosin VIIA)
- Plec (plectin)
- Syne1 (spectrin repeat containing nuclear envelope protein 1)
- Syne3 (spectrin repeat containing, nuclear envelope family member 3)
- Tnnc1 (troponin C1, slow skeletal and cardiac type)
- Triobp (TRIO and F-actin binding protein)
- Ttn (titin)

Genes annotated directly: enables, IEA; IBA; ISO (10):
- Ctnna1 (catenin alpha 1)
- Ctnna2 (catenin alpha 2)
- Ermn (ermin)
- Fscn1 (fascin actin-bundling protein 1)
- Myh3 (myosin heavy chain 3)
- Nebl (nebulette)
- Shroom1 (shroom family member 1)
- Shroom2 (shroom family member 2)
- Shroom4 (shroom family member 4)
- Svil (supervillin)

Genes annotated directly: enables, ISS; ISO (5):
- Ezr (ezrin)
- Macf1 (microtubule-actin crosslinking factor 1)
- Amotl2 (angiomotin like 2)
- Myo1e (myosin IE)
- Luzp1 (leucine zipper protein 1)

Genes annotated directly: enables, IEA (11):
Tln2 Neb Myh2 Shroom3 Myh13 Pls1 Myh1 Flnc Flnb Ctnnal1 Tln1

Genes annotated directly: enables, IEA; ISO (17):
Abl1, Actn2, Ajuba, Bin1, Camsap3, Coro1c, Efhd2, Fermt1, Flna, Fmnl1, Lcp1, Misp, Myo6, Panx1, Pknox2, Tnni3, Vil1

Shown not to apply (4):
- Lrpprc (leucine-rich pentatricopeptide repeat containing): enables, ISS; ISO
- Uxt (ubiquitously-expressed, prefoldin-like chaperone): enables, ISO
- Eps8l3 (EPS8 signaling adaptor L3): enables, ISO
- Map1s : enables, ISO
